# enzyme activator activity

Organism: Pseudomonas aeruginosa PAO1
Source: Gene Ontology annotations
Aspect: molecular function
Evidence codes: IBA biological aspect of ancestor

A molecular function regulator that increases a catalytic activity.

Genes annotated directly (3):
- ssb (single-stranded DNA-binding protein): enables, IBA
- PA2613 (recombination factor protein RarA): enables, IBA
- PA3668 (hypothetical protein): enables, IBA

Further genes annotated to more specific terms (8):
bphP exoS exoT PA1396 ptsN ureD ureF ureG

Identifier: GO:0008047
Parent terms: is a enzyme regulator activity; is a molecular function activator activity
Child terms with annotated genes: GTPase activator activity (2); urease activator activity (3); kinase activator activity (3)
